Weber syndrome
Homo sapiens, Enrichr library Rare Diseases AutoRIF Gene Lists

Set type: genes associated with a disease
Resource: https://amp.pharm.mssm.edu/geneshot/

Genes (128):
KIT, CA2, CAD, PTS, RASA1, POLE, C5, C6, GAN, ACVRL1, PTH, HBA1, FMR1, PIP, LAT, VIP, RPE, INS, NPHS1, ALK, SP1, MAL, SCD, HLA-DRB1, BAD,
PDGFRB, PKD2, ACE, POR, COIL, SLC2A1, TNF, NODAL, GALE, CAST, WRN, ITCH, APP, PRKN, IGF2, EGFR, SDHD, CD34, COL4A4, ECD, VHL, TRH, IL17C, CD40, NAGLU,
MBP, GPI, MEN1, PML, MSN, RET, GAL, ARC, PALM, MMD, TSC2, SCN1A, KY, POMC, PIK3CA, ANG, SDHB, COL4A3, NSF, CD4, CHAT, TP53, BRCA1, PTEN, GNAQ,
CIC, MLH1, HP, TAT, NAPB, TGFB1, CFH, TTPA, MTOR, APOE, ATM, PMS2, MSH2, POLL, POLK, SMAD4, ERCC2, FGF2, CCR5, FBN1, CCL5, COL4A5, NAV1, VEGFA, FAS,
DICER1, BCR, RHD, AGGF1, PRNP, MOS, SMS, NPHS2, MPG, WT1, LARS1, ICAM1, AQP4, DROSHA, RHO, ABR, ERG, C2, NF1, C3, BRCA2, CRP, MARCO, SRI, FRY,
SARS1, REN, TG
